Organism: Homo sapiens
Source: Harmonizome dataset DisGeNET Gene-Phenotype Associations
Set type: phenotype
Association: gene-phenotype associations curated from genetic association studies
Measurement: genetic association by data aggregation from genome-wide association and other genetic association studies

Genes (67):
- HCCS (holocytochrome c synthase)
- VANGL1 (VANGL planar cell polarity protein 1)
- KCNK9 (potassium two pore domain channel subfamily K member 9)
- ELN (elastin)
- ARID1B (AT-rich interaction domain 1B)
- GTF2I (general transcription factor IIi)
- B9D2 (B9 domain containing 2)
- COX7B (cytochrome c oxidase subunit 7B)
- ROR2 (ROR family WNT receptor 2)
- NSD2 (nuclear receptor binding SET domain protein 2)
- OTUD6B (OTU deubiquitinase 6B)
- KIF15 (kinesin family member 15)
- RAB23 (RAB23, member RAS oncogene family)
- UNC80 (unc-80 subunit of NALCN channel complex)
- TMCO1 (transmembrane and coiled-coil domains 1)
- NXN (nucleoredoxin)
- NDUFB11 (NADH:ubiquinone oxidoreductase subunit B11)
- PAFAH1B1 (platelet activating factor acetylhydrolase 1b regulatory subunit 1)
- CDK10 (cyclin dependent kinase 10)
- B3GLCT (beta 3-glucosyltransferase)
- KANSL1 (KAT8 regulatory NSL complex subunit 1)
- UBA5 (ubiquitin like modifier activating enzyme 5)
- BAZ1B (bromodomain adjacent to zinc finger domain 1B)
- CCL2 (C-C motif chemokine ligand 2)
- TBX4 (T-box transcription factor 4)
- KMT2D (lysine methyltransferase 2D)
- NSUN2 (NOP2/Sun RNA methyltransferase 2)
- BLM (BLM RecQ like helicase)
- FUZ (fuzzy planar cell polarity protein)
- KMT2A (lysine methyltransferase 2A)
- TBL2 (transducin beta like 2)
- NCAPG2 (non-SMC condensin II complex subunit G2)
- NELFA (negative elongation factor complex member A)
- USP9X (ubiquitin specific peptidase 9 X-linked)
- CLIP2 (CAP-Gly domain containing linker protein 2)
- PACS1 (phosphofurin acidic cluster sorting protein 1)
- ARID1A (AT-rich interaction domain 1A)
- SHANK3 (SH3 and multiple ankyrin repeat domains 3)
- LIMK1 (LIM domain kinase 1)
- DVL3 (dishevelled segment polarity protein 3)
- CD96 (CD96 molecule)
- FZD2 (frizzled class receptor 2)
- DHPS (deoxyhypusine synthase)
- WNT5A (Wnt family member 5A)
- EXOSC9 (exosome component 9)
- YWHAE (tyrosine 3-monooxygenase/tryptophan 5-monooxygenase activation protein epsilon)
- HOXA13 (homeobox A13)
- DVL1 (dishevelled segment polarity protein 1)
- SMC1A (structural maintenance of chromosomes 1A)
- TBXT (T-box transcription factor T)
- LIG4 (DNA ligase 4)
- GTF2IRD1 (GTF2I repeat domain containing 1)
- PEX1 (peroxisomal biogenesis factor 1)
- ANK1 (ankyrin 1)
- DCHS1 (dachsous cadherin-related 1)
- FAT4 (FAT atypical cadherin 4)
- EBP (EBP cholestenol delta-isomerase)
- MASP1 (MBL associated serine protease 1)
- VANGL2 (VANGL planar cell polarity protein 2)
- LIFR (LIF receptor subunit alpha)
- ASXL1 (ASXL transcriptional regulator 1)
- LETM1 (leucine zipper and EF-hand containing transmembrane protein 1)
- HIC1 (HIC ZBTB transcriptional repressor 1)
- HNRNPK (heterogeneous nuclear ribonucleoprotein K)
- MED12 (mediator complex subunit 12)
- CBL (Cbl proto-oncogene)
- RFC2 (replication factor C subunit 2)

Set: Sacral Dimple
A subtype of skin dimples presenting as an indentation in the skin of the intergluteal cleft . (Human Phenotype Ontology, HP_0000960)
Link: https://www.disgenet.org/browser/0/1/0/C0426848
